nephrocalcinosis
Mus musculus (genes given as human orthologs), Harmonizome dataset MPO Gene-Phenotype Associations

Link: http://www.informatics.jax.org/searches/Phat.cgi?id=MP:0003197
Set type: phenotype
Association: gene-phenotype associations from phenotyping studies of knockout mice
Measurement: association by various assays depending on phenotype

Genes (16):
- ABCC6 (ATP binding cassette subfamily C member 6)
- AGXT (alanine--glyoxylate aminotransferase)
- ATP6V0A4 (ATPase H+ transporting V0 subunit a4)
- CASR (calcium sensing receptor)
- CHRNA3 (cholinergic receptor nicotinic alpha 3 subunit)
- CLCN5 (Cl-/H+ antiporter 5)
- ENPP1 (ectonucleotide pyrophosphatase/phosphodiesterase 1)
- GRHPR (glyoxylate and hydroxypyruvate reductase)
- INVS (inversin)
- KL (klotho)
- PTGS2 (prostaglandin-endoperoxide synthase 2)
- SLC12A1 (solute carrier family 12 member 1)
- SLC34A1 (solute carrier family 34 member 1)
- SLC4A1 (solute carrier family 4 member 1 (Diego blood group))
- SPP1 (secreted phosphoprotein 1)
- UMOD (uromodulin)
